Relations of Homo sapiens ZNF611 in curated interaction databases, through Pathway Commons

ZNF611 interacts with CUL3 (BioGRID) [PMID 35563538]; H2AC4 (IntAct/BioGRID) [PMID 30021884]; H2AC8 (IntAct/BioGRID) [PMID 30021884]; H2BC21 (IntAct/BioGRID) [PMID 30021884]; H2BC9 (IntAct/BioGRID) [PMID 30021884]; KLF8 (IntAct/BioGRID) [PMID 35140242]; LTBP2 (BioGRID) [PMID 33961781]; MAGEA9 (BioGRID) [PMID 33961781]; MAGEA9B (BioGRID) [PMID 33961781]; NOTCH2 (BioGRID) [PMID 33961781]; OBSL1 (BioGRID) [PMID 31343991]; TRIM28 (BioGRID) [PMID 33961781, 35271311]; VIRMA (BioGRID) [PMID 29507755].